Quantitative traits
Homo sapiens, Harmonizome dataset GWAS Catalog SNP-Phenotype Associations

disease cluster belonging to disease group other (Genetic Association Database)

Link: https://www.ebi.ac.uk/gwas/search?query=Quantitative traits
Set type: phenotype
Association: gene-phenotype associations by manual GWAS curation
Measurement: genetic association by data aggregation from genome-wide association and other genetic association studies

Genes (14):
- APOC1 (apolipoprotein C1)
- HEMGN (hemogen)
- HMGCR (3-hydroxy-3-methylglutaryl-CoA reductase)
- CACNB2 (calcium voltage-gated channel auxiliary subunit beta 2)
- SDK1 (sidekick cell adhesion molecule 1)
- ADARB2 (adenosine deaminase RNA specific B2 (inactive))
- LOC283440
- ARHGAP15 (Rho GTPase activating protein 15)
- LINC01239 (long independently transcribed non-coding RNA 1239)
- SPPL3 (signal peptide peptidase like 3)
- CUBN (cubilin)
- ITGA8 (integrin subunit alpha 8)
- MFSD2B (MFSD2 lysolipid transporter B, sphingolipid)
- TRIM24 (tripartite motif containing 24)
